# Atrial septal defect, ostium primum type ORPHA:99106

Organism: Homo sapiens
Source: Enrichr library Orphanet Augmented 2021
Set type: genes associated with a disease
Resource: http://www.orphadata.org/

Genes (101):
- ADGRL2 (adhesion G protein-coupled receptor L2)
- AMOTL2 (angiomotin like 2)
- ANTXR1 (ANTXR cell adhesion molecule 1)
- APBB2 (amyloid beta precursor protein binding family B member 2)
- ARHGAP29 (Rho GTPase activating protein 29)
- CACNA2D1 (calcium voltage-gated channel auxiliary subunit alpha2delta 1)
- CADPS2 (calcium dependent secretion activator 2)
- CALD1 (caldesmon 1)
- CAP2 (cyclase associated actin cytoskeleton regulatory protein 2)
- CCN1 (cellular communication network factor 1)
- CDC42BPA (CDC42 binding protein kinase alpha)
- CHST3 (carbohydrate sulfotransferase 3)
- COL12A1 (collagen type XII alpha 1 chain)
- COL16A1 (collagen type XVI alpha 1 chain)
- COL4A1 (collagen type IV alpha 1 chain)
- COL4A2 (collagen type IV alpha 2 chain)
- COL4A5 (collagen type IV alpha 5 chain)
- COL5A2 (collagen type V alpha 2 chain)
- CPE (carboxypeptidase E)
- CYP26B1 (cytochrome P450 family 26 subfamily B member 1)
- DAB2IP (DAB2 interacting protein)
- DDAH1 (dimethylarginine dimethylaminohydrolase 1)
- DENND2B (DENN domain containing 2B)
- DIO2 (iodothyronine deiodinase 2)
- DIXDC1 (DIX domain containing 1)
- DOCK1 (dedicator of cytokinesis 1)
- DST (dystonin)
- EDIL3 (EGF like and discoidin domains 3)
- EDNRA (endothelin receptor type A)
- EFEMP1 (EGF-like fibulin extracellular matrix protein 1)
- EFNB2 (ephrin B2)
- EGFLAM (EGF like, fibronectin type III and laminin G domains)
- EGFR (epidermal growth factor receptor)
- EML1 (EMAP like 1)
- ENAH (ENAH actin regulator)
- FAM13C (family with sequence similarity 13 member C)
- FAT1 (FAT atypical cadherin 1)
- FAT4 (FAT atypical cadherin 4)
- FBN1 (fibrillin 1)
- FERMT2 (FERM domain containing kindlin 2)
- FIGN (fidgetin, microtubule severing factor)
- FSTL1 (follistatin like 1)
- GJA1 (gap junction protein alpha 1)
- GLI3 (GLI family zinc finger 3)
- GNAI1 (G protein subunit alpha i1)
- GNG12 (G protein subunit gamma 12)
- GUCY1A2 (guanylate cyclase 1 soluble subunit alpha 2)
- HSPB8 (heat shock protein family B (small) member 8)
- HTRA1 (HtrA serine peptidase 1)
- ITSN1 (intersectin 1)
- KIAA1217 (KIAA1217)
- KIRREL1 (kirre like nephrin family adhesion molecule 1)
- KITLG (KIT ligand)
- LAMA3 (laminin subunit alpha 3)
- LAMB1 (laminin subunit beta 1)
- LIFR (LIF receptor subunit alpha)
- LIMCH1 (LIM and calponin homology domains 1)
- LRIG3 (leucine rich repeats and immunoglobulin like domains 3)
- MAGI1 (membrane associated guanylate kinase, WW and PDZ domain containing 1)
- MAP1B (microtubule associated protein 1B)
- MARK1 (microtubule affinity regulating kinase 1)
- MCAM (melanoma cell adhesion molecule)
- MID1 (midline 1)
- MPDZ (multiple PDZ domain crumbs cell polarity complex component)
- MTUS1 (microtubule associated scaffold protein 1)
- NCKAP1 (NCK associated protein 1)
- NFIB (nuclear factor I B)
- NR2F2 (nuclear receptor subfamily 2 group F member 2)
- NTN4 (netrin 4)
- NUAK1 (NUAK family kinase 1)
- PALLD (palladin, cytoskeletal associated protein)
- PALMD (palmdelphin)
- PARD3B (par-3 family cell polarity regulator beta)
- PARVA (parvin alpha)
- PCDH7 (protocadherin 7)
- PCLO (piccolo presynaptic cytomatrix protein)
- PDE10A (phosphodiesterase 10A)
- PDE1A (phosphodiesterase 1A)
- PLS3 (plastin 3)
- PLSCR4 (phospholipid scramblase 4)
- PRKAA2 (protein kinase AMP-activated catalytic subunit alpha 2)
- PTPN21 (protein tyrosine phosphatase non-receptor type 21)
- PTPRF (protein tyrosine phosphatase receptor type F)
- RBFOX2 (RNA binding fox-1 homolog 2)
- RBMS3 (RNA binding motif single stranded interacting protein 3)
- SCARA3 (scavenger receptor class A member 3)
- SEMA6D (semaphorin 6D)
- SH3D19 (SH3 domain containing 19)
- SLIT2 (slit guidance ligand 2)
- SNAI2 (snail family transcriptional repressor 2)
- SORBS2 (sorbin and SH3 domain containing 2)
- SVEP1 (sushi, von Willebrand factor type A, EGF and pentraxin domain containing 1)
- TACC2 (transforming acidic coiled-coil containing protein 2)
- TANC1 (tetratricopeptide repeat, ankyrin repeat and coiled-coil containing 1)
- TEAD1 (TEA domain transcription factor 1)
- TENM3 (teneurin transmembrane protein 3)
- TJP1 (tight junction protein 1)
- TLL1 (tolloid like 1)
- TMEM47 (transmembrane protein 47)
- WWTR1 (WW domain containing transcription regulator 1)
- YAP1 (Yes1 associated transcriptional regulator)
